Set: GRIA4
Species: Homo sapiens
Database: Harmonizome dataset Pathway Commons Protein-Protein Interactions
Description: glutamate receptor, ionotropic, AMPA 4. Glutamate receptors are the predominant excitatory neurotransmitter receptors in the mammalian brain and are activated in a variety of normal neurophysiologic processes. These receptors are heteromeric protein complexes composed of multiple subunits, arranged to form ligand-gated ion channels. The classification of glutamate receptors is based on their activation by different pharmacologic agonists. The subunit encoded by this gene belongs to a family of AMPA (alpha-amino-3-hydroxy-5-methyl-4-isoxazole propionate)-sensitive glutamate receptors, and is subject to RNA editing (AGA->GGA; R->G). Alternative splicing of this gene results in transcript variants encoding different isoforms, which may vary in their signal transduction properties. Some haplotypes of this gene show a positive association with schizophrenia. [provided by RefSeq, Jul 2008] (NCBI Entrez Gene Database, 2893)
Link: http://www.ncbi.nlm.nih.gov/gene/2893
Set type: interacting protein
Association: protein-protein associations from low-throughput or high-throughput protein-protein interaction data
Measurement: association by data aggregation

Genes (159):
PRKCG, SRRM1, GIPC1, TENT4A, ITGA1, ITGB1, BACH1, TMTC2, PPIH, SDCBP, ITGAD, TMEM33, TARDBP, MYBBP1A, UNC45A, CLASP2, HSD17B4, XRCC6, CROCC, ADGRV1, CAMSAP2, FAM110B, SACS, XPC, AP2M1,
MAP2, PUM1, MSH6, TAF15, AP2A1, ARHGEF17, HLTF, SUGP2, HNRNPF, HSP90AA1, ITGA10, SF3B1, XRCC5, RB1CC1, PRKCA, TRIM21, CAMK2A, MYH2, ENKD1, LRRFIP2, HERC1, STIP1, IQGAP1, FGA, GSK3B,
RRP36, IQCB1, SF3A1, TRIM33, CTNNA1, MATR3, CCNT1, SF3B2, AP2B1, DIAPH3, NARF, UPF1, LARS1, OTUD4, PTBP1, AXIN1, FRG1, ELAVL1, H1-4, GRIN2A, YWHAH, PRKCB, PCM1, NOL8, PHF5A,
EIF4G2, AIMP2, IQGAP3, NSF, SACK1H, AP2A2, SETX, MAGOH, HSPA1B, CACNG2, XIRP1, HSPB1, GRIN2C, CDK17, RNPC3, ACTN1, ARHGEF2, PLEC, TCF20, OGT, ERI2, CAMK2B, HIRA, ITGA11, FLII,
ITGA2, CELF2, ZMAT5, SCN3A, HNRNPH1, CTNNB1, CSNK1D, GRIN2D, CCDC77, GRIA1, ITGB2, PRKACA, APC, CAMK2G, KLHL40, CDC14A, FYTTD1, HNRNPUL1, CDC42EP1, PDCD7, BANF1, PTBP3, RBM4, GRIP1, CELF1,
SUPT16H, VPS33B, AKAP9, AP2S1, SNRNP48, GRIN2B, RBMS1, CAMSAP3, BBS9, DYNLL2, NEFL, CSNK1A1, VIPAS39, FGB, EPB41L1, GRIN1, SACK1D, PRPF3, CSNK1E, LAGE3, RALY, PTBP2, PCMTD2, PICK1, PIMREG,
FGG, DLG4, ACTN2, RBM14, CACNG5, PUF60, CAMK2D, TEX15, HMMR
